# gga-miR-148a-5p

Organism: Gallus gallus
Source: miRDB v6.0
Method: targets predicted by MirTarget, scored from 50 to 100; a score above 80 is most likely real

Predicted targets, score 80 to 90 (36):
C6orf62 ELAVL2 PITRM1 DPH6 IVD ADAMTS5 TMEM192 C5 NEPRO SLIT3 TPD52 LOC427400 L3MBTL4 FAM161A QRFPR NUDT2 DHX29 NUDCD1 GRK7 NLGN1 CANX OCSTAMP XKR6 SP4 PDCD1LG2
FAM169A GEMIN2 BLTP1 LRRC28 NR3C2 SACK1B YIPF5 PDCD6 DNAL1 STAG2 NOC3L

Predicted targets, score 90 to 100 (10):
CSNK1A1, RNF38, FLRT3, TLE4, NUB1, DZANK1, GPX7, SMCO4, PPARGC1A, ARHGEF9

Transcript models since retired from RefSeq, score 80 or more (26):
XM_004939343 XM_004940785 XM_015275518 XM_015276099 XM_015276101 XM_015277235 XM_015277446 XM_015280480 XM_015280736 XM_015282830 XM_015283473 XM_015284624 XM_015285315 XM_015285697 XM_015286134 XM_015288859 XM_015291652 XM_015291653 XM_015291654 XM_015291656 XM_015291658 XM_015291659 XM_015293582 XM_015293586 XM_015297746
XM_415853
